Omenn Syndrome
Homo sapiens, DisGeNET, all sources

UMLS: C2700553
Class: Disease or Syndrome

Score 0.3 or more (19):
RAG2, RAG1, DCLRE1C, IL7R, IL2RG, ADA, JAK3, RMRP, IL2RA, ZAP70, CD3E, CHD7, AK2, CD3D, LIG4, PTPRC, TFRC, CORO1A, IL21R

Score below 0.1, mostly text-mined (16):
- AIRE (autoimmune regulator)
- FOXP3 (forkhead box P3)
- IL5 (interleukin 5)
- ISG20 (interferon stimulated exonuclease gene 20)
- CD40LG (CD40 ligand)
- CTLA4 (cytotoxic T-lymphocyte associated protein 4)
- IFNG (interferon gamma)
- IL1RN (interleukin 1 receptor antagonist)
- IL4 (interleukin 4)
- IL10 (interleukin 10)
- PNP (purine nucleoside phosphorylase)
- TRBV20OR9-2 (T cell receptor beta variable 20/OR9-2 (non-functional))
- CDR3 (Cerebellar degeneration-related autoantigen-3)
- TNFSF13B (TNF superfamily member 13b)
- PRM3 (protamine 3)
- CARD11 (caspase recruitment domain family member 11)
